Organism: Schizosaccharomyces pombe
Source: Gene Ontology annotations
Aspect: molecular function
Evidence codes: IBA biological aspect of ancestor; IEA electronic annotation

Genes annotated directly (1):
- ppb1: enables, IEA; IBA

GO term: calmodulin-dependent protein phosphatase activity
Catalysis of the reaction: protein serine/threonine phosphate + H2O = protein serine/threonine + phosphate, dependent on the presence of calcium-bound calmodulin.
Identifier: GO:0033192
Synonyms: calcium- and calmodulin-dependent protein phosphatase activity; calcium/calmodulin-dependent protein phosphatase activity
Parent terms: is a calcium-dependent protein serine/threonine phosphatase activity
